# PHOX2B (paired like homeobox 2B)

Organism: Homo sapiens
Source: ChEA3 tissue library, skin
Content: genes co-expressed with the factor in samples of this tissue

Co-expressed genes (300):
RP11-715F3.1, SMIM21, MTCYBP12, RP11-399D15.1, ADGRG4, RP11-287F9.1, RP3-521E19.3, MTND4P31, MTND6P17, TRIM49D1, RP11-241F15.3, XXYAC-YM21GA2.1, VN1R31P, TRIM60P16, PAICSP7, OR52E7P, KATNBL1P1, LRTM3, MTCO3P10, CTB-95D12.1, TRIM53BP, HTN3, PACRGL, AL022344.2, MTND6P16,
HMGB3P5, RPL12P22, RP3-399J4.4, MTCO3P39, AP002962.1, UQCRBP3, OR4A14P, DDX4, ANKRD20A10P, OR6C76, GARIN3P1, RP11-1217F2.17, GRAMD4P3, BMI1P1, OTOR, MTND6P12, RP11-342F21.1, RP11-496D1.2, TBC1D8B, MTCYBP13, CABS1, RP11-213G2.5, GABRR3, MTND5P9, HTN1,
KCNE4, TMEM212, VN1R110P, MTND5P35, SLC10A5P1, RP11-231I13.2, AGGF1P5, MTND2P33, ZSCAN30, RP11-472F14.4, STARD8, RP3-474G15.1, OR10R1P, KCNV1, TLK1P1, TBC1D32, SLC35G3, TRIM22, MTND5P33, TOPAZ1, OR4G3P, CTD-2343P13.1, NXNL2, OR2A2, RP11-305A4.5,
CXorf66, RP11-738O11.9, RP4-566D2.1, MTND6P19, NPM1P10, TUBBP11, ANKRD36BP2, RP11-526A4.1, RP11-375N15.1, RP11-395A23.1, NEDD4, RP11-950K24.2, RP1-107N3.1, RPL6P8, MTND6P25, ASB4, GTF3AP6, RPS4XP5, NDUFA12P1, MAGEB4, WFDC11, PNPT1P2, SCD5, CTD-2356P16.6, MTND5P17,
C18orf63, RP11-22C8.1, ASTN2, RP11-424I3.1, RP11-474C8.5, AC113618.2, REXO1L1P, RP11-963H1.1, SRRM1P2, TRAPPC3L, SLC7A13, RP11-478B9.2, WDR95P, RP11-225N10.3, AGGF1P9, MTATP6P18, AC008565.1, GRAMD4P7, AGGF1P10, RP11-10F11.3, LINC03043, ARHGAP15, OR4A48P, YIPF7, NOP56P2,
ATP5F1AP10, SRRM1P3, SSMEM1, GTF2IP2, CCDC172, SULT1B1, OR5BB1P, FMR1NB, RPL23AP56, SOD2, RP11-163O19.16, DEFB105A, NEFMP1, OR11A1, MTND6P2, MTND6P5, RP5-837O21.2, OTC, AL672296.1, BX682235.1, TMEM182, CSMD3, MTND2P5, VN1R8P, IQCF3,
MIPOL1, SGO1P2, RP11-749H20.3, AC007204.3, CIR1P3, CCDC169, OR4A18P, TRIM49C, WDR87, MTCO3P45, NLRP9, SPZ1, RP11-769N22.2, RPS6P23, RP4-552O12.1, FMO11P, LRRC72, BTBD7P2, FCRL5, LDHAL6CP, CTD-2517O10.5, XKR3, TMEM45A, RP11-639F1.2, RP11-1267H10.4,
BCO2, NF1P9, RP11-317B3.2, HNRNPA3P13, ZDHHC15, SLC5A4P1, RP11-108N13.1, PRPS1P1, MTND5P24, NF1P1, RPL7AP61, MTND2P25, RP11-68D16.2, HMGB3P1, ZPBP, RP11-279E1.1, HNRNPH3P1, VN1R11P, CCDC122, EIF5P2, VN1R92P, TRIM60P17, RP11-493E3.1, RP11-104D21.2, KCNU1,
RP11-273P3.1, TERF1P3, RP11-471G13.5, OR4G1P, MTCO3P4, MTND5P31, RP11-674I16.2, MTND2P15, SPP2, ZNF840P, MTND5P16, SEC63P2, RP11-84O12.3, RP11-338N12.1, LRRC53, CIR1P1, ASB17, ZFRP1, CTC-311G1.1, OR5M4P, MTND5P7, CENPUP1, LTV1P1, CBLN4, VN1R90P,
TTR, RP11-707M1.1, ADCYAP1, RP11-728D14.6, OR10AF1P, RP11-72M10.5, SPAM1, CYP46A1, CYLC2, OR2AL1P, RPS6P21, DPRXP2, TDRD15, CMB9-14B22.1, RPL23AP31, MTND5P6, AC013470.6, NPM1P52, XRCC2, RP11-3D23.1, SLFN12L, RP11-23F23.3, NPM1P43, HORMAD2, RP11-1217F2.22,
CFAP69, FRK, AC009091.1, MTCO2P21, RIMS2, MGAT4D, KPNA5, SEMG1, SPINK9, MTND2P4, CIR1P2, KRTAP19-4, HTRA4, RPF2P2, KRTAP13-6P, SERPINA7, CYLC1, IZUMO3, SLC17A1, MTND6P10, OR13C1P, FSIP2, MTND2P18, RP11-25D10.1, MTND6P9,
RP13-238N7.2, SGO1P1, MED6P1, RP11-313I2.10, OR8H2, TRIM53AP, MAGEB18, AC016561.1, TEX47, PPATP2, PAQR9, OR5BN1P, POTEC, CBX3P8, AC140725.8, AL590762.6, INTU, OR6C71P, AC009313.2, MTND6P8, CCDC144A, MTCYBP15, LARP1BP2, OR4C16, UGT2B29P
